PAXIP1 (PAX interacting protein 1)
Homo sapiens, TransmiR v3, ChIP-seq

Level 1: binding at a predicted promoter (151):
hsa-let-7a-2, hsa-mir-100, hsa-mir-101-2, hsa-mir-103a-1, hsa-mir-103a-2, hsa-mir-10526, hsa-mir-107, hsa-mir-11401, hsa-mir-1199, hsa-mir-12121, hsa-mir-12128, hsa-mir-12136, hsa-mir-1250, hsa-mir-1256, hsa-mir-125b-1, hsa-mir-1284, hsa-mir-1301, hsa-mir-1302-10, hsa-mir-1302-3, hsa-mir-1304, hsa-mir-130a, hsa-mir-146a, hsa-mir-146b, hsa-mir-153-2, hsa-mir-1538,
hsa-mir-1914, hsa-mir-196a-2, hsa-mir-23a, hsa-mir-24-2, hsa-mir-26a-2, hsa-mir-26b, hsa-mir-27a, hsa-mir-29b-2, hsa-mir-29c, hsa-mir-3132, hsa-mir-3133, hsa-mir-3138, hsa-mir-3139, hsa-mir-3142, hsa-mir-3145, hsa-mir-3148, hsa-mir-3150b, hsa-mir-3157, hsa-mir-3159, hsa-mir-3160-1, hsa-mir-3163, hsa-mir-3180-4, hsa-mir-3193, hsa-mir-3200, hsa-mir-326,
hsa-mir-338, hsa-mir-3622a, hsa-mir-3622b, hsa-mir-3664, hsa-mir-3678, hsa-mir-3680-2, hsa-mir-4313, hsa-mir-4317, hsa-mir-4429, hsa-mir-4437, hsa-mir-4479, hsa-mir-4492, hsa-mir-4505, hsa-mir-4522, hsa-mir-4526, hsa-mir-4530, hsa-mir-455, hsa-mir-4633, hsa-mir-4648, hsa-mir-4659b, hsa-mir-4672, hsa-mir-4678, hsa-mir-4690, hsa-mir-4696, hsa-mir-4722,
hsa-mir-4726, hsa-mir-4728, hsa-mir-4729, hsa-mir-4734, hsa-mir-4747, hsa-mir-4758, hsa-mir-4761, hsa-mir-4762, hsa-mir-4785, hsa-mir-4793, hsa-mir-484, hsa-mir-4999, hsa-mir-499b, hsa-mir-5093, hsa-mir-5187, hsa-mir-5188, hsa-mir-5190, hsa-mir-5192, hsa-mir-548aw, hsa-mir-548h-2, hsa-mir-549a, hsa-mir-5584, hsa-mir-5588, hsa-mir-5690, hsa-mir-5696,
hsa-mir-5702, hsa-mir-5707, hsa-mir-5787, hsa-mir-580, hsa-mir-582, hsa-mir-589, hsa-mir-595, hsa-mir-604, hsa-mir-606, hsa-mir-6072, hsa-mir-6073, hsa-mir-6076, hsa-mir-608, hsa-mir-6080, hsa-mir-612, hsa-mir-616, hsa-mir-617, hsa-mir-618, hsa-mir-621, hsa-mir-647, hsa-mir-6505, hsa-mir-6506, hsa-mir-6513, hsa-mir-657, hsa-mir-661,
hsa-mir-6715b, hsa-mir-6730, hsa-mir-6744, hsa-mir-6745, hsa-mir-6753, hsa-mir-6762, hsa-mir-6772, hsa-mir-6773, hsa-mir-6775, hsa-mir-6785, hsa-mir-6787, hsa-mir-6814, hsa-mir-6859-2, hsa-mir-6867, hsa-mir-6872, hsa-mir-6889, hsa-mir-7-3, hsa-mir-7114, hsa-mir-7161, hsa-mir-7704, hsa-mir-7973-1, hsa-mir-8085, hsa-mir-885, hsa-mir-938, hsa-mir-9898,
hsa-mir-9986

Level 2: binding at a promoter supported by high-throughput data (54):
hsa-mir-1236 hsa-mir-1278 hsa-mir-1292 hsa-mir-1303 hsa-mir-192 hsa-mir-194-2 hsa-mir-208b hsa-mir-21 hsa-mir-30b hsa-mir-30d hsa-mir-3128 hsa-mir-3189 hsa-mir-320a hsa-mir-33a hsa-mir-3646 hsa-mir-3680-1 hsa-mir-375 hsa-mir-4263 hsa-mir-4300 hsa-mir-4306 hsa-mir-4438 hsa-mir-4451 hsa-mir-4485 hsa-mir-4506 hsa-mir-4651
hsa-mir-4721 hsa-mir-4727 hsa-mir-499a hsa-mir-5000 hsa-mir-5001 hsa-mir-5009 hsa-mir-5094 hsa-mir-544b hsa-mir-558 hsa-mir-5591 hsa-mir-591 hsa-mir-603 hsa-mir-6511b-2 hsa-mir-6516 hsa-mir-6728 hsa-mir-6759 hsa-mir-6802 hsa-mir-6803 hsa-mir-6804 hsa-mir-6810 hsa-mir-6816 hsa-mir-6823 hsa-mir-6827 hsa-mir-6859-3 hsa-mir-6866
hsa-mir-6869 hsa-mir-762 hsa-mir-7703 hsa-mir-933
